Organism: Homo sapiens
Source: Human Phenotype Ontology gene annotations

Genes with this phenotype in their diseases (4):
- LMNA (lamin A/C): Emery-Dreifuss muscular dystrophy 2, autosomal dominant (OMIM:181350, 10/41)
- CAPN3 (calpain 3): Calpain-3-related limb-girdle muscular dystrophy R1 (ORPHA:267, frequent)
- TRPV4 (transient receptor potential cation channel subfamily V member 4): scapuloperoneal spinal muscular atrophy, autosomal dominant (OMIM:181405)
- FKTN (fukutin): autosomal recessive limb-girdle muscular dystrophy type 2M (OMIM:611588, 1/3)

Phenotype: Scapular muscle atrophy
Atrophy of the muscles that are responsible for moving the scapula, which are the levator scapulae, the infraspinatus muscle, the teres major, the teres minor, and the supraspinatus muscle.
Identifier: HP:0009060
Parent terms: is a Amyotrophy involving the shoulder musculature
